GO term: late endosome to lysosome transport
Species: Macaca mulatta
Database: Gene Ontology annotations
Description: The directed movement of substances from late endosome to lysosome.
Identifier: GO:1902774
Parent terms: is a lysosomal transport
Aspect: biological process
Evidence codes: IBA biological aspect of ancestor; IEA electronic annotation

Genes annotated directly (3):
- SNAPIN (SNAP associated protein): involved in, IEA; IBA
- ARL8A (ADP ribosylation factor like GTPase 8A): involved in, IBA
- ARL8B (ADP ribosylation factor like GTPase 8B): involved in, IBA; IEA

Genes annotated directly: involved in, IEA (16):
A0A1D5QK65, A0A5F8A6J7, CHMP1B, CHMP2A, CHMP2B, CHMP3, CHMP4A, CHMP4B, CHMP4C, CHMP5, CHMP6, CHMP7, PLEKHM1, TM9SF1, VPS39, VPS41
